MYF5 (myogenic factor 5)
Homo sapiens, ChEA3 tissue library, breast

Content: genes co-expressed with the factor in samples of this tissue

Co-expressed genes (300):
TTLL8, CTD-3148I10.9, RP11-331H2.4, SAPCD2P1, PLA2G2E, GCM2, NRG2, SHANK1, RTEL1P1, CH17-223I5.7, RP11-534P19.1, RP11-498M14.2, SIGLEC29P, OR1X5P, ASS1P4, RP11-561C5.7, PRELID3BP2, LA16C-349E11.1, MTND1P33, CH17-223I5.1, RP11-113K21.1, FOXD2, RP11-71B7.1, RPL23P11, DNAJC19P1,
LYPLA2P1, RP11-684B20.1, CYP2C56P, RP11-356O22.4, RCC2P1, GRPEL2P3, IGHV1-17, RP11-1236K1.8, SLC25A6P4, CTD-2503O16.3, MOS, RP11-106M3.5, RPL29P32, RP11-588F10.1, RP5-860F19.8, BECN1P2, RP11-1030E3.2, RP13-210D15.4, SNX18P24, RP5-1136G2.1, CRYBB3, RP11-366M4.15, DGKZP1, STPG3, RP1-276J11.3,
PDHA2, GAPDHP36, CAMK1G, IGFL1P2, AP000648.3, MRPL22P1, RP11-529A4.16, FAM218BP, NATP, GOLGA8Q, AK8, GAPDHP37, TTC23L, HMGN2P46, GOLGA6B, MEFV, RBP3, AC226150.3, OR1X1P, AC016908.1, LRRC52, RP1-253B10.1, CCDC116, ARAFP2, KRT127P,
RP11-524L6.4, PSMB11, RP5-849L7.1, GCSHP4, LDHAP1, MTCO3P31, RP11-1H8.6, RP11-807H22.6, KRT17P2, OR5A1, RP11-613H2.3, RP11-271K11.5, CTD-2324A24.2, RP11-403B2.3, AC080002.1, MPO, RP11-613M5.1, VN1R37P, RP11-263K4.1, AP000445.2, INHCAP, MYO15A, KRT18P43, RP11-573C10.1, C11orf71,
TPST2P1, IGKV2-14, RP4-801G22.3, RPSAP37, INPP5A, RP1-106C24.1, SLC2A8, RP11-2A1.1, SNX18P25, ARPC3P5, LRRC37A12P, PPP1R1AP2, NPHP3-ACAD11, AC008984.6, IGHV7-81, KRTAP25-1, KRT126P, UBE2CP1, RP1-37N7.5, OCSTAMP, RP11-589M4.4, ANG, AC136616.1, C12orf42, GOLGA8CP,
RP11-550I15.1, PRTN3, AC114812.5, CTD-2353N24.1, TAS1R3, RP11-795A2.3, NRADDP, CYP2G2P, RAB19, KRTAP19-4, ATP5F1AP1, GOLGA8DP, KRT8P26, FRG2LP, CCDC92, ADRA1D, RP11-440D17.6, MS4A18, OPTC, OR4Q2, GRIK3, AC104389.31, ADAMTS7P4, TRAF7, H2BW1,
OR1G1, TRBV29-1, STRA8, RP11-432M8.20, RELT, SEPHS1P6, KB-1090H4.2, LIN7B, RP11-252O18.2, SPMAP2, KCNN1, MEF2B, RP11-794P6.2, AC012075.1, OR5BA1P, PDE9A, SPSB4, AC000095.9, ABHD17AP5, RPS26P55, RP3-401D24.1, ALG1L10P, FRG2MP, RP11-95I19.1, CTB-31N19.2,
C3orf86P, NLRP9P1, RP11-167N4.4, POM121B, CTRB2, NKIRAS2, ABCF3, RP11-313E19.1, STK24P1, RUFY4, VENTXP5, ST13P2, CTD-2012B7.1, OR11J5P, UMOD, CTXND1, BCL9P1, RP11-351I21.6, ASB10, OR51L1, RNF19BPX, RP5-1193P9.2, USP44, RP11-298A10.1, SLC17A3,
HNRNPA1P31, POLR2MP1, LCT, CAMK2A, AC130360.8, RP11-232D9.1, RP11-146D12.6, RP11-327I22.3, NIPA2P2, CACNA1E, LRRD1, RIN1, LTK, NLRP14, ACTR3P2, KRT17P1, CSPG4P10, CEP83, PRAMEF31P, CAP1P2, KRT18P16, RP11-215G15.4, KIR2DL4, OR6C69P, RP11-333A23.2,
OR5D17P, DNM1P51, RP13-395E19.2, FOXB1, TRBV7-6, RP11-748H22.1, IGHV3-29, RP11-309L24.4, RP11-751L19.1, NLRP2B, RAB42P1, DLEC1P1, VIL1, TRIM46, RP11-822E23.6, VTI1A, MMP26, RP11-536C10.12, RP11-5N19.3, RPL10AP1, FAM120A, ELAC2, PRR32, FAM194C, FANCD2P2,
OR4C12, GALNT9, HNRNPA3P10, MAP1LC3C, GPR162, LIAT1, DEFB108E, GPR42, MOB3C, TMEM216, AGAP13P, IL9RP2, RP1-232L22__A.1, SOX14, FMO8P, UBE2FP1, SLC22A12, TBC1D3P5, OVCH2, CDCP2, KRT24, RBFOX1, TRIM64B, ASB2, ELOA3DP,
GDF3, OR52E4, KRT79, RP5-1024G6.9, UBAP1L, RPL12P26, RP11-208G20.3, OR13C6P, PKMP2, HNRNPH1P2, TDRD15, HCG4P7, NKG7, PCDHA9, DPH1, RBMXL3, LL0XNC01-39B3.1, GRAPL, ZNF331, SALL4P5, AC010412.1, AC022405.1, IGKV1OR22-5, BARHL1, CHIAP1
